Organism: Homo sapiens
Source: Probes & Drugs

Targets (18):
- AKR1B1 (aldo-keto reductase family 1 member B): biochemical pActivity 5.75
- AKR1B10 (aldo-keto reductase family 1 member B10): biochemical pActivity 5.1
- AMPC: biochemical pActivity 6.2
- APP (amyloid beta precursor protein): biochemical pActivity 4.03
- HDAC1 (histone deacetylase 1): cellular pActivity 6.87
- HDAC10 (histone deacetylase 10): cellular pActivity 6.87
- HDAC11 (histone deacetylase 11): cellular pActivity 6.87
- HDAC2 (histone deacetylase 2): cellular pActivity 6.87
- HDAC3 (histone deacetylase 3): cellular pActivity 6.87
- HDAC4 (histone deacetylase 4): cellular pActivity 6.87
- HDAC5 (histone deacetylase 5): cellular pActivity 6.87
- HDAC6 (histone deacetylase 6): cellular pActivity 6.87
- HDAC7 (histone deacetylase 7): cellular pActivity 6.87
- HDAC8 (histone deacetylase 8): cellular pActivity 6.87
- HDAC9 (histone deacetylase 9): cellular pActivity 6.87
- PTPN1 (protein tyrosine phosphatase non-receptor type 1): inhibitor; biochemical pActivity 4.96
- PTPN2 (protein tyrosine phosphatase non-receptor type 2): biochemical pActivity 4.11
- SRTA: biochemical pActivity 4.02

Compound: CHLOROGENIC ACID
